Organism: Mus musculus
Source: miEAA, GO Annotations indirect mature

microRNAs (117):
mmu-miR-206-3p, mmu-miR-1912-3p, mmu-miR-466i-5p, mmu-miR-93-5p, mmu-miR-101b-3p, mmu-miR-344e-3p, mmu-miR-7b-5p, mmu-miR-137-3p, mmu-miR-294-5p, mmu-miR-92a-3p, mmu-miR-337-3p, mmu-miR-106a-5p, mmu-miR-17-5p, mmu-miR-1264-3p, mmu-miR-126a-3p, mmu-miR-200b-3p, mmu-miR-15a-5p, mmu-miR-669a-3-3p, mmu-miR-712-5p, mmu-miR-582-5p, mmu-miR-29b-3p, mmu-miR-184-3p, mmu-miR-185-5p, mmu-let-7b-5p, mmu-miR-33-5p,
mmu-miR-340-5p, mmu-miR-466d-3p, mmu-miR-434-3p, mmu-miR-124-3p, mmu-miR-203-5p, mmu-miR-24-3p, mmu-miR-103-3p, mmu-miR-297a-5p, mmu-miR-669o-3p, mmu-miR-26a-5p, mmu-miR-324-5p, mmu-miR-690, mmu-miR-136-5p, mmu-miR-362-3p, mmu-miR-709, mmu-miR-181a-5p, mmu-miR-32-5p, mmu-miR-326-3p, mmu-miR-16-5p, mmu-miR-149-5p, mmu-miR-1894-5p, mmu-miR-132-3p, mmu-miR-223-3p, mmu-miR-126a-5p, mmu-miR-692,
mmu-miR-181c-5p, mmu-miR-758-3p, mmu-miR-5101, mmu-miR-134-5p, mmu-miR-107-3p, mmu-miR-144-3p, mmu-miR-20a-5p, mmu-miR-3473c, mmu-miR-363-3p, mmu-miR-466k, mmu-miR-25-3p, mmu-miR-92b-3p, mmu-miR-466j, mmu-miR-150-5p, mmu-miR-181b-5p, mmu-miR-669m-5p, mmu-miR-410-3p, mmu-miR-291a-3p, mmu-miR-669a-3p, mmu-miR-466n-5p, mmu-miR-200a-3p, mmu-miR-680, mmu-miR-344d-3p, mmu-miR-210-3p, mmu-miR-34b-5p,
mmu-miR-499-5p, mmu-miR-186-5p, mmu-miR-466o-3p, mmu-miR-301b-3p, mmu-miR-3963, mmu-miR-21a-5p, mmu-miR-101a-3p, mmu-miR-466i-3p, mmu-miR-539-3p, mmu-miR-381-3p, mmu-miR-541-5p, mmu-miR-30e-5p, mmu-miR-146a-5p, mmu-miR-687, mmu-miR-466m-3p, mmu-miR-466d-5p, mmu-miR-17-3p, mmu-miR-199a-5p, mmu-miR-425-5p, mmu-miR-128-3p, mmu-miR-31-5p, mmu-miR-367-3p, mmu-miR-125b-5p, mmu-miR-466a-3p, mmu-miR-20b-5p,
mmu-miR-362-5p, mmu-miR-129-5p, mmu-miR-200c-3p, mmu-miR-9-5p, mmu-miR-466f-3p, mmu-miR-295-5p, mmu-miR-1897-5p, mmu-miR-466l-5p, mmu-miR-466m-5p, mmu-miR-7a-5p, mmu-miR-324-3p, mmu-miR-138-5p, mmu-miR-466h-5p, mmu-miR-466q, mmu-miR-181d-5p, mmu-miR-1901, mmu-miR-329-3p

microRNA set: neuroblast proliferation (GO:0007405)
